# complex cortical dysplasia with other brain malformations 2

Organism: Danio rerio
Source: Alliance of Genome Resources disease annotations
Evidence codes: IEA electronic annotation

A complex cortical dysplasia with other brain malformations that has material basis in autosomal dominant inheritance of heterozygous mutation in the kinesin family member 5C (KIF5C) gene on chromosome 2q23.

Associated genes (1):
- kif5c (kinesin family member 5C): implicated via orthology, IEA based on KIF5C (Hsa)

Identifier: DOID:0090133
Synonyms: CDCBM2
Parent terms: is a autosomal dominant disease; is a complex cortical dysplasia with other brain malformations
